Disease: Herpes Simplex Infections
Species: Homo sapiens
Database: DisGeNET, all sources
UMLS: C0019348
Class: Disease or Syndrome

Score 0.3 or more (2):
- NECTIN1 (nectin cell adhesion molecule 1)
- NECTIN2 (nectin cell adhesion molecule 2)

Score 0.1 to 0.3 (18):
- AFP (alpha fetoprotein)
- APOE (apolipoprotein E)
- ERBB2 (erb-b2 receptor tyrosine kinase 2)
- ACKR1 (atypical chemokine receptor 1 (Duffy blood group))
- GLB1 (galactosidase beta 1)
- IFNA1 (interferon alpha 1)
- IFNA13 (interferon alpha 13)
- IFNG (interferon gamma)
- IL2 (interleukin 2)
- THBS1 (thrombospondin 1)
- TLR3 (toll like receptor 3)
- TNF (tumor necrosis factor)
- TP53 (tumor protein p53)
- ZNF35 (zinc finger protein 35)
- TNFRSF14 (TNF receptor superfamily member 14)
- LAT (linker for activation of T cells)
- ERVK-6 (endogenous retrovirus group K member 6, envelope)
- UBE3B (ubiquitin protein ligase E3B)

Score below 0.1, mostly text-mined (625):
CEACAM5, IFNB1, IL6, PENK, TNFSF14, ERVW-1, ERVK-20, CSF2, PML, IFI16, IL4, VEGFA, ERVK-32, BCL2, IRF3, MDK, NGF, PRKN, TG, NXF1, TLR9, MUL1, CBLL2, ACTB, EGFR,
EGR1, FLNB, IL10, TERT, USO1, SEC14L2, AKT1, KLK3, CASP3, CASP8, FLT3LG, HCFC1, IL13, ITIH4, SLPI, TLR2, UBE2B, CTCF, COL18A1, APP, ATRX, CAT, CD40, CDK1, CRP,
MAPK14, CTNNB1, DUT, ESR1, FXN, GJA1, HSPA4, HSPA8, CXCL8, LTA, MAP2K7, PTGS2, RPL41, SLC5A5, SST, STAT1, STAT3, TH, TRAF3, UNG, PPP1R15A, CGAS, LOC110013312, ALB, ARRB2,
ATM, BMP2, CD80, CD34, CD40LG, CD44, CDK9, CISH, CRK, CSF1, CX3CR1, CYP2B6, CYP4B1, DCK, DTYMK, EIF4G2, EPO, F3, FGF2, MTOR, GAD1, GFAP, NR3C1, GZMB, HBB,
HLA-A, HLA-C, HLA-DRB1, HPRT1, AGFG1, HSP90AA1, IGHG3, IL11, IL17A, IL18, IDO1, INSM1, IRF7, ITGAL, ITGB2, ITPR1, KDR, LAG3, LGALS4, MBL2, MX1, MYBL2, NFE2L2, NFKB1, NHS,
ABCB1, SERPINA1, POLD1, MAPK1, EIF2AK2, PSMD2, PLAAT4, CCL2, SLC2A1, SLC3A2, SP1, SPARC, TAP1, TLR4, TRE-TTC3-1, VCP, TRPV1, EIF4H, AIMP2, PRKRA, TNFSF11, SOCS1, BECN1, RIPK1, GRAP2,
CYTIP, DCAF1, HDAC4, HDAC5, CFDP1, AHSA1, TREH, TBC1D9, RIGI, RNF19A, POLDIP2, TBK1, CD274, SENP1, PILRA, SH3KBP1, GEMIN4, TLR7, IL21, ROBO3, NANOG, UNC93B1, CTTNBP2, RPAIN, BTLA,
IFNL1, MIR145, MIR155, CCR2, AAVS1, ACY1, ADCYAP1R1, GRK2, ADSS2, AFM, AKR1B1, ANPEP, APC, FAS, AR, ASAH1, ASNS, ASS1, ATF3, ATR, ADGRB1, BDNF, BGLAP, BMI1, BPHL,
BRCA2, BTK, C3, CALCR, CALR, CAMP, CASP1, CASP9, CCK, CD19, CD28, CD86, CD38, CD47, CD68, CDC34, CDKN1A, CDKN2A, CDX2, ERCC8, CCR1, CCR5, COMT, KLF6, COX8A,
CPS1, CRH, CSH1, CSH2, CTLA4, CTSB, CYP1A1, CYP2D6, DAXX, DDX3X, DEFA5, TIMM8A, DPP6, ATN1, DUSP2, TOR1A, EDN1, EGF, EIF2S1, EPHA2, EIF4A2, EIF4E, EIF4EBP1, EIF4G1, ELAVL3,
EMD, ENPEP, SLC29A1, EP300, EPHA3, EPHB4, ERCC6, ETFA, ETV5, EZH2, FANCD2, FASN, FCGR3A, FCGR3B, FDXR, FGF1, FLT3, FOS, FUS, FUT3, FUT6, XRCC6, GABPA, GAD2, GH1,
GJB1, CXCR3, GRIN1, GRIN2A, GRIN2D, GRP, GTF2H1, GUSB, GZMA, H2AX, HBZ, HLA-DQB1, HLA-G, HMGB1, HMGB2, HMGA1, HMOX1, HNRNPC, TLX2, HRG, HES1, HSPA9, HSPB1, HSPB2, HSPD1,
DNAJB1, ICAM1, IFNGR1, IGF1, IGF2, CCN1, IL1B, IL3, IL15, CXCL10, INS, IRF2, IRS1, ITGAM, ITGAV, STT3A, JAK2, KIR2DL2, KNG1, LBR, LGALS1, LGALS9, LHCGR, LIF, LMNA,
LMNB1, LTBR, LTF, EPCAM, SMAD3, SMAD4, MAL, MAPT, MDM2, MICB, MICE, CXCL9, MIP, AFDN, NR3C2, MME, MMP9, MOG, MRC1, MTR, MSH2, MSI1, MT-CO2, MUC1, MUC4,
NUCLEOLIN, NEDD4, NFIA, NFIB, NFIC, NFIX, NFKBIA, NFYA, NOS2, PNP, NTS, NTSR1, NUMA1, ODC1, CLDN11, PAEP, PAX6, PCNA, PDCD1, ENPP1, PDYN, PECAM1, SERPINF1, PIK3CA, PIK3CB,
PIK3CD, PIK3CG, PLAG1, PLAU, POLH, POMC, POU2F1, CTSA, PPIB, PRKCE, PRKD1, PROS1, PRTN3, PSEN1, PSMB8, PSMD13, PTGER2, PTGER4, PTPRC, PVR, RAD51, RAG1, RBBP6, RBL2, REST,
RNASE1, RPL11, RPL21, RPL22, RPL26, RPL29, RPS11, RPS19, RPS23, SALL1, SCT, CCL3, CCL5, CXCL11, SELPLG, SFTPC, SLC6A2, SLC6A8, SLC18A2, SLC22A1, SMPD1, SNCA, SOAT1, SOD1, SOD2,
SOX3, SPR, SPRR2A, SRPK1, STAT4, STAT6, SULT2A1, SUPT5H, TAF2, TBCE, TCF4, TRBV20OR9-2, TGFB1, THBD, TIA1, TIMP2, TIMP3, TK2, TMPO, TOP2A, TRAF6, HIRA, TYMS, TYR, TYRO3,
KDM6A, VIM, VWF, XPA, XRCC5, ZAP70, PAX8, SCLC1, USP7, MLRL, EEA1, SMARCA5, PARG, IKBKG, PSMG1, TNKS, MARCO, TNFSF13, TNFRSF6B, SUCLA2, CES2, PROM1, FCGBP, ARHGEF7, MTMR3,
HSPB3, SOCS3, CH25H, MTMR4, SLC6A5, NOLC1, MSC, PDLIM7, TMPRSS11D, MED23, AIM2, EIF2AK3, KIF23, NPEPPS, KDM4A, HDAC9, BCLAF1, TRIM14, HS3ST1, TNFSF15, HNRNPDL, AKT3, SMC4, ABCC5, ABCB6,
TSPAN1, G3BP1, CD96, ABCC4, NET1, RACK1, MCRS1, TNFSF13B, POLQ, NES, GADD45G, SPIN1, GTF2A1L, STON1, ADRM1, CD160, CHP1, MON1B, KLRK1, ATF6, RAB3GAP1, KDM1A, SMC5, RCOR1, TRIM29,
POU2F3, SAMHD1, TOR1AIP1, PHGDH, PABPC1, ANKRD1, RPUSD2, INTU, IGKV2D-10, HIPK2, PHPT1, PSAT1, NOP53, IL22, TRAT1, ASCC1, SIDT2, IRAK4, DBR1, AADAT, LEF1, HSPA14, NT5C3A, SLC15A3, SLC25A37,
NCKIPSD, CXXC5, CHMP3, IL17D, CPVL, AHI1, PRPF38B, LGR4, NBPF1, ZNF415, ERBIN, IL36G, PSMG2, SENP7, KIAA1210, LRRC7, LSM2, XYLT2, PJA1, DCLRE1C, HS3ST6, GDPD3, SUGCT, AGBL2, TET1,
KCNIP4, HM13, TMX1, TRIM56, MED25, PUS3, HAVCR2, ZCCHC3, TRIM41, TRS-TGA2-1, GPR146, RAB39B, ANTXR2, PDZD8, HSPB6, RAET1E, UPRT, TRIM69, TICAM1, PYHIN1, GPBAR1, DDX53, RHOV, NLRC3, TRIML2,
IL27, H19, NEAT1, CLEC9A, STON1-GTF2A1L, BPIFA4P, STING1, NUPR2, VHLL, LINC01194, MIR132, MIR146A, MIR21, POTEF, KLRC4-KLRK1, COMMD3-BMI1, ERVK-9, ERVK-18, ERVK-11, RNA5SP141, IFNL4, MYMX, ERVK-19, MTCO2P12, H3P40
